TMEM256
Homo sapiens, Harmonizome dataset Pathway Commons Protein-Protein Interactions

transmembrane protein 256.  (NCBI Entrez Gene Database, 254863)

Link: http://www.ncbi.nlm.nih.gov/gene/254863
Set type: interacting protein
Association: protein-protein associations from low-throughput or high-throughput protein-protein interaction data
Measurement: association by data aggregation

Genes (9):
VDAC3, UBC, GPI, DENND10P1, VKORC1, GET4, DENND10, CDH2, CALU
